Organism: Rattus norvegicus
Source: Rat Genome Database disease ontology annotations
Evidence codes: EXP inferred from experiment; IDA direct assay; IEP expression pattern; IMP mutant phenotype; ISO sequence orthology; ISS sequence or structural similarity

Genes annotated directly (43):
- Des (desmin): ISO from CTD PMID:16418842
- Alb (albumin): ISO from CTD PMID:3301049
- Hpse (heparanase): ISO from CTD PMID:16899518
- Ren (renin): ISO from CTD PMID:2046802
- Ptpru (protein tyrosine phosphatase, receptor type, U): IEP PMID:17457373
- Nphs2 (NPHS2 stomatin family member, podocin): ISO from CTD PMID:15684566
- Cd40lg (CD40 ligand): ISO PMID:19889873
- Sod1 (superoxide dismutase 1): ISO from CTD PMID:2273594
- Edn1 (endothelin 1): IEP PMID:9175058; ISO from CTD PMID:7756592
- Cx3cl1 (C-X3-C motif chemokine ligand 1): IEP PMID:19590241
- Angpt1 (angiopoietin 1): IEP PMID:16626513
- Star (steroidogenic acute regulatory protein): IEP PMID:16574160
- Cd59b (CD59b molecule): IMP PMID:15843577
- Nppb (natriuretic peptide B): IEP PMID:8289999
- Gata3 (GATA binding protein 3): ISO PMID:10935639
- Il1b (interleukin 1 beta): IDA PMID:22582804
- Lamb2 (laminin subunit beta 2): ISS from MouseDO
- Cfh (complement factor H): IEP PMID:22815489
- Nppa (natriuretic peptide A): IEP PMID:8289999
- Agt (angiotensinogen): ISO from CTD PMID:2046802
- Srebf2 (sterol regulatory element binding transcription factor 2): IEP PMID:19147991
- Cyp27b1 (cytochrome P450, family 27, subfamily b, polypeptide 1): IDA PMID:1328752
- Cyp3a9 (cytochrome P450, family 3, subfamily a, polypeptide 9): EXP from CTD PMID:18725544
- Ace (angiotensin I converting enzyme): IEP PMID:8303709 | treatment, IMP PMID:8665777
- Pdpn (podoplanin): IEP PMID:9327748
- Ednrb (endothelin receptor type B): ISO from CTD PMID:7756592
- Ccl1 (C-C motif chemokine ligand 1): IEP PMID:10867541
- Cyp3a18 (cytochrome P450, family 3, subfamily a, polypeptide 18): EXP from CTD PMID:18725544
- Cd36 (CD36 molecule): IEP PMID:19147991
- Ccl7 (C-C motif chemokine ligand 7): IEP PMID:10867541
- Icam1 (intercellular adhesion molecule 1): ISO from CTD PMID:12845231
- Angpt2 (angiopoietin 2): IDA PMID:18929866; IEP PMID:18929864
- Havcr1 (hepatitis A virus cellular receptor 1): IEP PMID:17213874
- Cyp11a1 (cytochrome P450, family 11, subfamily a, polypeptide 1): IEP PMID:16574160
- F2 (coagulation factor II, thrombin): IMP PMID:18541230; ISO from CTD PMID:18541230
- Gpx1 (glutathione peroxidase 1): ISO PMID:22046528
- Itgb2 (integrin subunit beta 2): ISO from CTD PMID:12845231
- Nes (nestin): IEP PMID:17637254; ISO from CTD PMID:16418842
- Lrp2 (LDL receptor related protein 2): IEP PMID:10919857
- Ddit3 (DNA-damage inducible transcript 3): IEP PMID:16400006; ISO from CTD PMID:16400006
- Cx3cr1 (C-X3-C motif chemokine receptor 1): IEP PMID:19590241
- Cat (catalase): ISO PMID:20685819
- Vim (vimentin): IEP PMID:16418842; ISO from CTD PMID:16418842

Further genes annotated to more specific terms (158):
Sgpl1, Slc35f1, Foxd2, Dgat1, Kirrel1, Fas, Tnfrsf13b, Dgke, Apoa1, Wdr73, Nck1, Pax2, Ptpro, Dkc1, Zfp592, Gpx3, Clcn5, Gpc5, Xdh, Il1rn, Dhtkd1, Ccl11, Scnn1g, Kank4, Nup205,
Il5, Crb2, Coq2, Il13, Lmx1b, Emp2, Eng, Ppp2r5d, Nup133, Igfals, Mmp2, Ppargc1a, Col4a5, Nos1, Nup93, Scnn1a, Itsn1, Col4a4, Pdss2, Nphs1, Cpb2, Alox5, Kirrel2, Ctns, Tns2,
Synpo, Sod2, Smarcal1, Epo, Col1a1, Cubn, Nup85, Vldlr, Bmp7, Serpinc1, Tgfb1, Itga3, Lipc, Col4a2, Gpam, Spink1, Itgb4, Tp53rka, Ttc21b, Mmp1, Nup107, Guca2b, Agxt, Myh9, Cd2,
Magi2, Bglap, Gpx4, Arhgap24, Yrdc, F3, Pkd1, Jak2, Cfl1, Avil, Nck2, Inf2, Il17a, Apoc3, Fgf2, Apoe, Tf, Daam2, Trpc6, Acat1, Cnksr2, Hsd11b2, Nos1ap, Ednra, Baiap2,
Cdkn1a, Tfpi, Apoc2, Osgep, Scnn1b, Anxa5, Fat1, Acmsd, Tbc1d8b, Plce1, RT1-Db1, Hadhb, Axdnd1, Il2, Pak2, Dicer1, Soat2, Ece1, A2m, Nr3c1, Alg1, Mpv17, Gon7, Anln, Lama5,
Gp1ba, Pla2g7, Kank2, Il4, Itsn2, Cttn, Podxl, Myo1e, Runx2, Lage3, Serpine1, Umod, Wdr4, Nfkbia, Wt1, Apob, Tprkb, Arhgdia, Ptgs2, Actr2, Col4a1, Tnfrsf11b, Coq8b, Smad1, Lgals1,
Stat6, Nup160, Ddc, Ctsl, Xpo5, Cfi, Kcnj1, Alms1

Disease: nephrosis
A proteinuria that is characterized by the leaking of blood protein into the urine, swelling or edema, and degenerative lesions without inflammation.
Identifier: DOID:2527
Synonyms: nephroses
Parent terms: is a proteinuria
Child terms with annotated genes: hypoparathyroidism-deafness-renal disease syndrome (1); Galloway-Mowat syndrome (12); lipoid nephrosis (6); nephrotic syndrome (149); Puromycin Aminonucleoside Nephrosis (14)
